GO term: embryonic camera-type eye formation
Species: Mus musculus
Database: Gene Ontology annotations
Description: The developmental process pertaining to the initial formation of a camera-type eye from unspecified neurectoderm. This process begins with the differentiation of cells that form the optic field and ends when the optic cup has attained its shape.
Identifier: GO:0060900
Parent terms: is a anatomical structure formation involved in morphogenesis; part of embryonic camera-type eye morphogenesis
Child terms with annotated genes: optic cup morphogenesis involved in camera-type eye development (7); lens placode formation involved in camera-type eye formation (2)
Aspect: biological process
Evidence codes: IEA electronic annotation; ISO sequence orthology

Genes annotated directly (2):
- Stra6 (stimulated by retinoic acid gene 6): involved in, ISO
- Twist1 (twist basic helix-loop-helix transcription factor 1): involved in, IEA; ISO

Further genes annotated to more specific terms (9):
- Aldh1a1 (aldehyde dehydrogenase family 1, subfamily A1)
- Prox1 (prospero homeobox 1)
- Pax2 (paired box 2)
- Phactr4 (phosphatase and actin regulator 4)
- Tfap2a (transcription factor AP-2, alpha)
- Frs2 (fibroblast growth factor receptor substrate 2)
- Arid1a (AT-rich interaction domain 1A)
- Sox11 (SRY (sex determining region Y)-box 11)
- Aldh1a3 (aldehyde dehydrogenase family 1, subfamily A3)
